Relations of Homo sapiens KRT222 in MSigDB transcription factor motif sets, through Pathway Commons

KRT222 has its expression controlled by AR; FOXA1; FOXD3; MEF2A; NR3C1; POU2F1; TBP; VSX1.